ATF3 (activating transcription factor 3)
Homo sapiens, ChEA3 tissue library, brain

Content: genes co-expressed with the factor in samples of this tissue

Co-expressed genes (300):
MRNIP, EIF1, GADD45A, ATF4, RP11-295P22.2, PPP1R15A, JUN, TNFRSF12A, FOXL2, SLC3A2, TRIB3, SESN2, RP11-69I13.1, HHEX, SAA3P, MKNK2, BCAP31P2, CEBPB, ATF5, TPT1, PCBP2, GARS1, ERP29, WIZP1, RP11-481H12.1,
DDIT4, CDKN1A, GNB2, HERPUD1, SHMT2, KDM6B, BTG3, SLC25A6, CHAC1, KLF6, XBP1, RPL24, KDELR1, IER2, RPS12, GDAP1L1, RP11-341D18.6, RNASEK-C17orf49, RPS4X, POTED, MCM6, ALKAL2, ULBP2, SEC61B, HMOX1,
LYPD1, METRNL, NR0B1, DDIT3, RRAD, RP11-214N15.5, RP11-613F22.6, RPL35A, TMSB4X, RPL11, RPS17, OR7E4P, NR2F2, RAB11FIP1, BTG1, EPHA2, RPL14, CASZ1, GLUD1P4, TNFRSF10B, CSRNP1, RP11-113K21.1, CFL1, STK40, EIF4A1,
GZMH, MTCO1P18, RCC2P8, RPS23, RPL37, BRI3, NACA, LIMK2, NANOS3, POTEE, MCL1, HM13, YBX1, ZNF221, RPS20, RPS27, RPL30, KRTAP19-5, RP11-275A14.1, CD63, MGAT4B, PTTG1IP, PLEKHG1, PPP1R18, RPL38,
RPL18, OR7C2, CCR7, RPL13A, RPL10, RP11-316E14.2, FCN2, RPL22, CCN1, RPS26, SLC1A5, RPL28, TUBB2B, ARPC3, TKT, NR2F1, ATF4P1, ATF4P2, RPL17, MEX3A, HMX1, UNC5B, RPL19, ACTG1, RPL12,
SOCS3, MMP24OS, RPS18, LRRC75A, RPS15AP36, HSF1, RPL26, ABITRAM, CEBPG, WLS, PABPC1, EEF2, EMC10, LENG1, ZFAND3, RPS4XP22, AC009961.5, IGFBP2, SNHG32, RP11-791G16.4, ZFP91-CNTF, SLC7A5, OR2V2, PCK2, TCEAL9,
TFAP2B, EIF1B, ATXN2L, COL18A1, BUD31, HINT1, NFKBIA, CSNK1E, RPS13, ANKRD1, BMP7, TRAF4, RPL10A, RPS29, TMSB10, RPS21, PPT2, RPS14, PPP1R1A, RPS10, GATAD2A, RPL4, SEC61A1, SLC7A1, KLHDC7B,
FHOD1, CITED2, GYPC, PPDPF, H3-3A, RPL31, IFITM3, RPL27, NEU1, NUTM2E, TRNAU1AP, RP4-614C10.3, RPL18A, PPP1R14B, RPL32, RPL6, RPS28, RPL36, C1orf122, EIF4EBP1, CKAP4, HES4, PTBP1, EIF1P3, UBA52,
SNX6, RP11-196G11.1, HSPB1, XXBAC-BCX105D18.9, EMC7, AC006386.1, AC012005.1, MTHFD2, SF3A3P1, HNRNPUL1, PCGF2, PPT2-EGFL8, NECTIN2, BTF3, RP11-621K7.1, LGALS7B, TPSP2, SLC22A20P, RPP25, SUCLA2P2, GCC1, RPL13AP3, MMP9, FOS, RNF19B,
DNM2, DAQB-143M3.10, REM2, EIF5, SLC25A6P2, EIF3J, ANP32B, RPLP2, LEMD2, AC018738.2, FTH1, ASNS, RPS16, ISYNA1, TOMM40, RPS12P5, DUSP1, RPL7A, PSMA7, SLC52A2, RP11-326C3.4, RPS7, EHD1, TRAV10, MIDN,
RPS9, RPS19, PRSS23, CLIC1, SAP130, FAM110A, TARS1, RPS6, AMOTL2, CTD-2349P21.1, S1PR2, RP11-290O12.1, FAM8A2P, MDK, MRPL53, BCAR1, RALY, SFRP4, RPS28P7, SLC60A2P1, ZFP36, ATP5F1E, RPL35, ABL1, COTL1,
NF1P8, RPL8, TRIM28, RP11-499O7.4, RP11-11A9.2, RP11-314A20.1, ATP5MG, ACBD6, BTG2, EIF3CL, TPM4, ATP6V1G1, CYP26A1, SLC25A3, HMGN2P22, CCNI, THUMPD3P1, PDIA4, SLC34A1, NFKB1, YIPF2, NOL7, RPL29, RP1-229K20.5, TRIM49B
